# metal ion transmembrane transporter activity

Organism: Homo sapiens
Source: Harmonizome dataset GO Molecular Function Annotations 2023
Set type: molecular function
Association: gene-molecular function associations from curated gene annotations
Measurement: association by literature curation

Catalysis of the transfer of metal ions from one side of a membrane to the other. (Gene Ontology, GO_0046873)

Genes (30):
SLC41A2, SLC8A2, ZDHHC13, MAGT1, ASIC4, ATP2B1, MRS2, SLC12A3, SLC12A2, KCNA1, ATP2A3, CNNM2, NIPA1, UCP3, SLC23A2, SLC11A1, ITPR2, CNNM4, SLC4A8, TUSC3, SLC11A2, MMGT1, SLC41A1, SLC39A2, ITPR1,
TMEM165, AQP1, ATP2B4, ATP2B3, CLDN16

Link: http://amigo.geneontology.org/amigo/term/GO:0046873
